HYOU1 (Homo sapiens): relations recorded in curated interaction databases

HYOU1 interacts with AAR2 (BioGRID) [PMID 28515276]; AATK (IntAct/BioGRID) [PMID 35384245]; ACE2 (BioGRID) [PMID 36584595]; ACTB (HPRD) [PMID 14592989]; ACTR3 (BioGRID) [PMID 34079125]; ADAM21 (BioGRID) [PMID 33961781]; ADGRV1 (BioGRID) [PMID 33961781]; AGR2 (BioGRID) [PMID 30575818]; AKAP1 (BioGRID) [PMID 34079125]; ALK (IntAct/BioGRID) [PMID 35384245]; ANLN (BioGRID) [PMID 31586073]; ANPEP (BioGRID) [PMID 34709727]; AP1B1 (BioGRID) [PMID 35831314]; APOO (BioGRID) [PMID 32877691]; ARF6 (IntAct) [PMID 17353931]; ARMCX3 (BioGRID) [PMID 22863883]; ATP6V1B2 (BioGRID) [PMID 22863883]; ATP6V1F (BioGRID) [PMID 22863883]; ATRNL1 (BioGRID) [PMID 33961781]; AURKB (IntAct/BioGRID) [PMID 29568061, 31586073]; AXL (IntAct/BioGRID) [PMID 35384245]; BACE1 (BioGRID) [PMID 29266373]; BAP1 (BioGRID) [PMID 35446349]; BCAP31 (BioGRID) [PMID 34079125]; BCAR1 (IntAct/BioGRID) [PMID 22863883, 28007913].
HYOU1 interacts with BCHE (BioGRID) [PMID 33961781]; BET1 (IntAct/BioGRID) [PMID 29568061]; BIN1 (BioGRID) [PMID 22863883]; BIRC3 (BioGRID) [PMID 30948266]; BRCA1 (BioGRID) [PMID 26831064]; C1QC (BioGRID) [PMID 33961781]; C1orf54 (BioGRID) [PMID 33961781]; CACNA2D1 (BioGRID) [PMID 33961781]; CACNA2D2 (BioGRID) [PMID 33961781]; CALR3 (BioGRID) [PMID 31056421, 34079125]; CALU (BioGRID) [PMID 34079125]; CANX (IntAct/BioGRID) [PMID 29568061, 35271311]; CCDC138 (IntAct/BioGRID) [PMID 30021884]; CCDC39 (IntAct/BioGRID) [PMID 30021884]; CCDC47 (BioGRID) [PMID 35271311]; CCDC6 (BioGRID) [PMID 35384245]; CCT5 (BioGRID) [PMID 35831314]; CD109 (BioGRID) [PMID 33961781]; CDC37 (BioGRID) [PMID 35831314]; CDC42 (BioGRID) [PMID 31478661]; CDK2 (BioGRID) [PMID 21319273]; CFTR (IntAct/BioGRID) [PMID 26618866, 29924966, 36012204]; CHMP4C (BioGRID) [PMID 31586073]; CLEC4D (BioGRID) [PMID 34709727]; CLEC4E (BioGRID) [PMID 34709727].
HYOU1 interacts with CLTCL1 (BioGRID) [PMID 33961781]; CLU (BioGRID) [PMID 22689054]; CLUAP1 (BioGRID) [PMID 29615496]; CNTNAP3 (BioGRID) [PMID 33961781]; CNTRL (IntAct/BioGRID) [PMID 26638075]; COL1A1 (IntAct) [PMID 26848503]; COMP (IntAct) [PMID 23956175]; COX14 (IntAct/BioGRID) [PMID 29568061]; COX4I1 (IntAct/BioGRID) [PMID 29568061, 34079125]; CPE (BioGRID) [PMID 33961781]; CTSB (BioGRID) [PMID 34709727]; CTSL (BioGRID) [PMID 34709727]; CTSS (BioGRID) [PMID 34709727]; CUL3 (BioGRID) [PMID 35563538]; CUL4A (BioGRID) [PMID 32235678]; CUL7 (BioGRID) [PMID 24711643]; CYLD (BioGRID) [PMID 31067453]; CZIB (BioGRID) [PMID 26344197]; DAPK1 (IntAct/BioGRID) [PMID 30021884]; DCTN1 (IntAct/BioGRID) [PMID 26638075]; DDR2 (IntAct/BioGRID) [PMID 35384245]; DHFR2 (BioGRID) [PMID 34079125]; DIAPH1 (HPRD) [PMID 14592989]; DLD (IntAct/BioGRID) [PMID 29128334]; DLST (IntAct/BioGRID) [PMID 29128334].
HYOU1 interacts with DNAJA1 (BioGRID) [PMID 26344197]; DNAJA4 (BioGRID) [PMID 26344197]; DNAJB1 (BioGRID) [PMID 26344197]; DNAJB11 (BioGRID) [PMID 26344197, 33957083]; DNAJB12 (BioGRID) [PMID 33957083]; DNAJB14 (BioGRID) [PMID 33957083]; DNAJB4 (BioGRID) [PMID 26344197]; DNAJB5 (BioGRID) [PMID 26344197]; DNAJB9 (BioGRID) [PMID 33957083]; DNAJC10 (BioGRID) [PMID 33957083]; DNAJC16 (BioGRID) [PMID 33957083]; DNAJC17 (BioGRID) [PMID 26344197]; DNAJC18 (BioGRID) [PMID 33957083]; DNAJC2 (BioGRID) [PMID 26344197]; DNAJC3 (BioGRID) [PMID 26344197, 33957083]; DNAJC30 (BioGRID) [PMID 33957083]; DNAJC7 (BioGRID) [PMID 26344197]; DNAJC8 (BioGRID) [PMID 26344197]; DNAJC9 (BioGRID) [PMID 26344197]; DOCK6 (BioGRID) [PMID 35271311]; DPP4 (BioGRID) [PMID 34709727]; DSP (BioGRID) [PMID 35831314]; E2F4 (BioGRID) [PMID 35253629]; EDEM1 (BioGRID) [PMID 32423001]; EDEM3 (BioGRID) [PMID 28366632].
HYOU1 interacts with EEF2 (BioGRID) [PMID 35831314]; EFEMP1 (BioGRID) [PMID 27777122]; EGFR (IntAct/BioGRID) [PMID 24797263, 34591612, 35384245]; EIF4B (BioGRID) [PMID 35831314]; ENKD1 (IntAct/BioGRID) [PMID 30021884]; EPHA10 (IntAct/BioGRID) [PMID 35384245]; EPHA8 (IntAct/BioGRID) [PMID 35384245]; EPHB2 (IntAct/BioGRID) [PMID 35384245]; EPS15L1 (IntAct/BioGRID) [PMID 30021884]; ERBB2 (IntAct/BioGRID) [PMID 35384245]; ERGIC1 (BioGRID) [PMID 34079125]; ESR1 (IntAct) [PMID 25604459]; ESR2 (IntAct) [PMID 25604459]; ETF1 (BioGRID) [PMID 26344197]; EWSR1 (BioGRID) [PMID 24999758]; EXT2 (IntAct/BioGRID) [PMID 17353931]; EZH2 (BioGRID) [PMID 24457600]; FAT1 (BioGRID) [PMID 33961781]; FAT4 (BioGRID) [PMID 33961781]; FBF1 (IntAct/BioGRID) [PMID 26638075]; FBXO2 (BioGRID) [PMID 33961781]; FBXO6 (IntAct/BioGRID) [PMID 22268729, 30833792, 32409323]; FGFR1 (IntAct/BioGRID) [PMID 35384245]; FGFR3 (IntAct/BioGRID) [PMID 35384245]; FGFR4 (IntAct/BioGRID) [PMID 35384245].
HYOU1 interacts with FLT1 (IntAct/BioGRID) [PMID 35384245]; FLT3 (IntAct/BioGRID) [PMID 35384245]; FLT4 (IntAct/BioGRID) [PMID 35384245]; FREM2 (BioGRID) [PMID 33961781]; FURIN (BioGRID) [PMID 34709727]; GABARAPL2 (IntAct) [PMID 20562859]; GAK (BioGRID) [PMID 33957083]; GANAB (BioGRID) [PMID 22863883]; GBA1 (IntAct/BioGRID) [PMID 26496610]; GGH (BioGRID) [PMID 33961781]; GLB1L (BioGRID) [PMID 33961781]; GLRB (BioGRID) [PMID 33961781]; GOLGA2 (IntAct/BioGRID) [PMID 29568061]; GOLPH3L (BioGRID) [PMID 35831314]; GOLT1B (IntAct/BioGRID) [PMID 26496610]; GRB2 (IntAct/BioGRID) [PMID 31980649]; H1-5 (IntAct/BioGRID) [PMID 30021884]; H2AX (IntAct/BioGRID) [PMID 20000738]; HK1 (BioGRID) [PMID 26344197]; HK2 (BioGRID) [PMID 26344197]; HLA-A (IntAct) [PMID 17353931]; HOOK1 (BioGRID) [PMID 28718761]; HOOK3 (BioGRID) [PMID 28718761]; HSP90B1 (HPRD) [PMID 9006956]; HSPA13 (BioGRID) [PMID 33957083].
HYOU1 interacts with HSPA1A (BioGRID) [PMID 32687490]; HSPA1B (BioGRID) [PMID 32687490]; HSPA5 (IntAct/BioGRID/HPRD) [PMID 9006956, 26496610, 30021884, 33957083, 33961781, 36042349]; HSPA7 (BioGRID) [PMID 32687490]; HSPA8 (BioGRID) [PMID 25036637, 32687490]; HTRA4 (IntAct/BioGRID) [PMID 31470122]; IGF1R (IntAct/BioGRID) [PMID 35384245]; IKBKE (IntAct/BioGRID) [PMID 17353931]; INSR (IntAct/BioGRID) [PMID 33961781, 35384245]; ITGA4 (BioGRID) [PMID 33961781]; JUN (IntAct) [PMID 25609649]; KIF13A (BioGRID) [PMID 22863883]; KIF14 (BioGRID) [PMID 31586073]; LACRT (BioGRID) [PMID 33961781]; LAMA3 (BioGRID) [PMID 33961781]; LAMP1 (IntAct/BioGRID) [PMID 29568061]; LARGE1 (BioGRID) [PMID 33961781]; LARGE2 (BioGRID) [PMID 33961781]; LCN1 (BioGRID) [PMID 33961781]; LGALS9 (BioGRID) [PMID 31995728]; LINC01554 (BioGRID) [PMID 30809309]; LLCFC1 (BioGRID) [PMID 33961781]; LMBR1L (BioGRID) [PMID 31073040]; LMTK3 (IntAct/BioGRID) [PMID 35384245]; LNPEP (BioGRID) [PMID 33961781].
HYOU1 interacts with LOXL2 (BioGRID) [PMID 31409639]; LRRC59 (BioGRID) [PMID 34079125]; LRRK2 (IntAct/BioGRID) [PMID 31046837]; LTK (IntAct/BioGRID) [PMID 35384245]; MAPT (IntAct) [PMID 35063084]; MARCHF8 (BioGRID) [PMID 32614325]; MATN3 (IntAct) [PMID 23956175]; MCC (IntAct) [PMID 17353931]; MCM2 (BioGRID) [PMID 22863883]; MCM7 (BioGRID) [PMID 22863883]; MERTK (IntAct/BioGRID) [PMID 35384245]; MET (IntAct/BioGRID) [PMID 35384245]; METAP2 (BioGRID) [PMID 33961781]; MGST3 (IntAct/BioGRID) [PMID 29568061]; MOB3B (BioGRID) [PMID 37536630]; MOV10 (BioGRID) [PMID 22658674]; MSH6 (BioGRID) [PMID 22863883]; MST1R (IntAct/BioGRID) [PMID 35384245]; NAPA (BioGRID) [PMID 26344197]; NOP56 (BioGRID) [PMID 34079125]; NPHP1 (IntAct/BioGRID) [PMID 26638075]; NR2C2 (BioGRID) [PMID 30463901]; NR3C1 (BioGRID) [PMID 35124280]; NRP1 (BioGRID) [PMID 34709727]; NTRK1 (BioGRID) [PMID 25921289].
HYOU1 interacts with NTRK3 (IntAct/BioGRID) [PMID 35384245]; NUP205 (BioGRID) [PMID 26344197]; NUP37 (BioGRID) [PMID 22939629]; NUP62 (HPRD) [PMID 16189514]; NXF1 (BioGRID) [PMID 22658674]; OFD1 (IntAct/BioGRID) [PMID 26638075]; OS9 (BioGRID) [PMID 23097496, 33961781]; PARP1 (BioGRID) [PMID 35013556]; PCM1 (BioGRID) [PMID 35384245]; PDGFRB (IntAct/BioGRID) [PMID 35384245]; PDIA4 (BioGRID/HPRD) [PMID 9006956, 34079125]; PFN1 (HPRD) [PMID 14592989]; PGAP1 (BioGRID) [PMID 33961781]; PHB1 (BioGRID) [PMID 27025967]; PINK1 (BioGRID) [PMID 31300519]; PLD4 (BioGRID) [PMID 35007762]; PLD6 (BioGRID) [PMID 35007762]; PLEKHA4 (BioGRID) [PMID 31091453]; PLGRKT (IntAct/BioGRID) [PMID 29568061]; PLTP (BioGRID) [PMID 33961781]; PLXNA2 (BioGRID) [PMID 33961781]; PLXNA3 (BioGRID) [PMID 33961781]; POLR1C (BioGRID) [PMID 22939629]; PPIA (BioGRID) [PMID 33961781]; PRDX3 (BioGRID) [PMID 35831314].
HYOU1 interacts with PRKCA (IntAct/BioGRID) [PMID 31980649]; PRKN (BioGRID) [PMID 35256949, 35509820]; PSMA1 (IntAct/BioGRID) [PMID 29568061]; PSMA3 (BioGRID) [PMID 30009671]; PTPN11 (IntAct) [PMID 35384245]; PTPRN (IntAct/BioGRID) [PMID 27880917]; PTPRO (IntAct/BioGRID) [PMID 27432908, 28330616, 28675297]; PXMP2 (BioGRID) [PMID 34079125]; RAB11A (IntAct/BioGRID) [PMID 29568061]; RAB9A (IntAct/BioGRID) [PMID 29568061]; RAP1GDS1 (BioGRID) [PMID 35831314]; RBM39 (BioGRID) [PMID 28302793]; RECQL4 (BioGRID) [PMID 29229926]; RET (IntAct/BioGRID) [PMID 35384245]; RFWD3 (IntAct/BioGRID) [PMID 26496610]; RIPK4 (IntAct/BioGRID) [PMID 32707033]; RMDN3 (BioGRID) [PMID 32877691]; RNF103 (BioGRID) [PMID 32614325]; RNF2 (BioGRID) [PMID 24457600]; RNF43 (BioGRID) [PMID 34702444]; ROR1 (IntAct/BioGRID) [PMID 35384245]; ROS1 (IntAct/BioGRID) [PMID 35384245]; RPL7 (IntAct/BioGRID) [PMID 30021884]; RPN2 (BioGRID) [PMID 34079125]; S100A16 (BioGRID) [PMID 35831314].
HYOU1 interacts with SARM1 (BioGRID) [PMID 21903422]; SCNN1A (BioGRID) [PMID 23645669]; SEC61B (BioGRID) [PMID 34079125]; SEL1L (BioGRID) [PMID 26344197, 27030672]; SERPINC1 (BioGRID) [PMID 33961781]; SGK1 (IntAct) [PMID 17353931]; SGTB (IntAct/BioGRID) [PMID 26496610]; SH2D3C (IntAct/BioGRID) [PMID 31980649]; SIRT7 (BioGRID) [PMID 22586326]; SLC16A11 (IntAct) [PMID 28666119]; SMARCB1 (IntAct) [PMID 30108113]; SNX1 (BioGRID) [PMID 33961781]; SNX2 (BioGRID) [PMID 33961781]; SNX5 (BioGRID) [PMID 33961781]; STAU1 (BioGRID) [PMID 36232890]; STIP1 (BioGRID) [PMID 33239621]; SYNE3 (BioGRID) [PMID 34079125]; TAGLN (IntAct) [PMID 32774160]; TBC1D23 (BioGRID) [PMID 33961781]; TCTN1 (IntAct/BioGRID) [PMID 26638075]; TCTN2 (IntAct/BioGRID) [PMID 26638075]; TCTN3 (IntAct/BioGRID) [PMID 26638075]; TEK (IntAct/BioGRID) [PMID 35384245]; TENM3 (BioGRID) [PMID 33961781]; TFRC (BioGRID) [PMID 34709727].
HYOU1 interacts with TG (HPRD) [PMID 9006956]; TGOLN2 (IntAct/BioGRID) [PMID 29568061, 35696571]; TIPARP (BioGRID) [PMID 35439318]; TMEM106B (BioGRID) [PMID 33545068]; TMEM129 (BioGRID) [PMID 32614325]; TMEM67 (BioGRID) [PMID 33961781]; TMPO (BioGRID) [PMID 28902428]; TMPRSS11B (BioGRID) [PMID 34709727]; TMPRSS2 (BioGRID) [PMID 34709727]; TNFRSF10D (IntAct) [PMID 17353931]; TOP3B (BioGRID) [PMID 34709727]; TRAF6 (IntAct) [PMID 17353931]; TRIM33 (BioGRID) [PMID 36261009]; TRIM67 (BioGRID) [PMID 36215168]; TUBA1A (IntAct/BioGRID) [PMID 29568061]; TXNDC16 (BioGRID) [PMID 33961781]; TYRO3 (IntAct/BioGRID) [PMID 35384245]; UBE2M (BioGRID) [PMID 28581483]; VAPA (BioGRID) [PMID 34079125]; VASP (HPRD) [PMID 14592989]; VCP (BioGRID) [PMID 35562734]; VHL (IntAct) [PMID 17353931]; VIRMA (BioGRID) [PMID 29507755]; VWDE (BioGRID) [PMID 33961781]; WDR5 (BioGRID) [PMID 33022573].
HYOU1 interacts with XPO5 (BioGRID) [PMID 35831314]; XRCC5 (BioGRID) [PMID 22863883]; XRCC6 (BioGRID) [PMID 22863883]; YAP1 (IntAct/BioGRID) [PMID 24366813]; ZDHHC5 (IntAct) [PMID 31402609]; ZNF521 (IntAct/BioGRID) [PMID 30021884]; ZNF786 (IntAct/BioGRID) [PMID 30021884]; ZRANB1 (BioGRID) [PMID 33853758, 35944360].